Organism: Macaca mulatta
Source: Gene Ontology annotations
Aspect: biological process
Evidence codes: IBA biological aspect of ancestor; IEA electronic annotation

Genes annotated directly (5):
- IDH1: involved in, IEA; IBA
- IDH3B: involved in, IBA
- IDH2: involved in, IEA; IBA
- IDH3G: involved in, IBA
- IDH3A: involved in, IBA

GO term: isocitrate metabolic process
The chemical reactions and pathways involving isocitrate, the anion of isocitric acid, 1-hydroxy-1,2,3-propanetricarboxylic acid. Isocitrate is an important intermediate in the TCA cycle and the glycoxylate cycle.
Identifier: GO:0006102
Synonyms: isocitrate metabolism
Parent terms: is a tricarboxylic acid metabolic process; is a secondary alcohol metabolic process
